TBC1D28
Homo sapiens, miEAA, miRTarBase mature

microRNAs (22):
hsa-miR-1237-5p, hsa-miR-1296-3p, hsa-miR-335-5p, hsa-miR-4446-3p, hsa-miR-4447, hsa-miR-4472, hsa-miR-4488, hsa-miR-4697-5p, hsa-miR-4763-5p, hsa-miR-4796-3p, hsa-miR-4803, hsa-miR-6077, hsa-miR-6165, hsa-miR-6762-5p, hsa-miR-6814-5p, hsa-miR-6829-5p, hsa-miR-6845-5p, hsa-miR-6846-5p, hsa-miR-6848-5p, hsa-miR-6882-3p, hsa-miR-6894-3p, hsa-miR-873-5p
